Organism: Mus musculus
Source: Alliance of Genome Resources curated wild-type expression
Aspect: anatomical structure

Genes expressed here (2):
- Dlx2 (distal-less homeobox 2): (TS23, immunohistochemistry) PMID:7554927
- Shh (sonic hedgehog signaling molecule): (TS22, RNA in situ) PMID:9655803

Further genes annotated to more specific terms (35):
Ppp3ca Fgf4 Gnrh1 Tgfb1 Nectin1 Ppp3cb Xbp1 Pcdhga12 Msx2 Nectin3 Kit Nectin2 Bmp2 Myc Nectin4 Tnfrsf19 Pgk1 Pitx2 Cdkn1a Bmpr1a Lef1 Prnp Hey2 Irf6 Itgb5
Pcna Reln Ppp3r1 Hey1 Cdh1 Jup Edar Gtf2ird1 Wnt10b Dlx3

Structure: upper jaw tooth enamel organ
Identifier: EMAPA:32858
Parent terms: is a enamel organ; part of upper jaw tooth epithelium
Child terms with annotated genes: upper jaw incisor enamel organ (15); upper jaw molar enamel organ (24)
